Transcription factor: ZNF513 (zinc finger protein 513)
Species: Homo sapiens
Database: ChEA3 tissue library, endocrine glands
Content: genes co-expressed with the factor in samples of this tissue

Co-expressed genes (300):
PPP1R12C CLASRP TLE5 ATN1 ZNF692 INO80E SH3GLB2 RHOT2 EML3 LRCH4 ABTB1 ZMIZ2 ENGASE SRRT PABPN1 SNRNP70 TAF1C FBRS KIFC2 CCDC61 ZNF76 WDR6 CXXC1 PRR14 STAT6
INO80B ANO8 PCGF2 CSNK1G2 STK25 INPPL1 PCBP4 HDAC7 TMEM259 SH2B1 RAB11FIP3 HDAC10 PRKRIP1 SGSM2 CEP131 NOXA1 ZDHHC8 DTX3 FHIP2B TDRD10 AKAP8L ATP13A1 DUS1L LZTR1 DCST2
KAT2A CNOT12 TAOK2 MINK1 ABCA7 ACBD4 AGAP3 CCDC9 CPSF1 PRPF40B FUS FKBP8 RAPGEFL1 HIP1R ARHGAP33 ZNF467 MATCAP1 SAFB VPS16 PPP1R35 IL17RC ACADVL NPIPA1 SUPT5H RING1
HSF4 GSDMD MIB2 ZNF653 ACAP3 PBX2 TMEM255B POLRMT MAP3K11 CNOT3 HYI STK36 MAPK8IP3 TAFAZZIN CALCOCO1 NRBP2 TSPYL2 PICK1 MAP3K6 CLSTN3 GAK SPTBN4 FGF17 PPM1M VPS9D1
TNFSF12 LEMD2 TBKBP1 FLOT1 PNPLA7 MBD6 CIC FAM156B NBEAL2 PARP10 CCDC92 LMTK3 RTEL1-TNFRSF6B TCIRG1 TRIP10 AUP1 ENTPD6 ZFPM1 CAPN10 RUSF1 E4F1 ZNF777 EWSR1 RBM17 VARS2
BEGAIN CMTR1 TRAPPC14 MXD4 RHPN1 RGL3 PRR12 FBXO44 CIRBP GGT7 TAB1 AKT1 PRKCSH GABBR1 ACIN1 DYRK1B MTMR9LP GPT DENND6B NFATC4 CDC16 NCOR2 CPSF7 CDK9 FHOD1
CROCC CCAR2 TRMT2A SART1 MAPRE3 ARHGEF16 SCNN1D PLCH2 ADGRB1 DDRGK1 SORBS3 B4GALNT3 ADAMTS10 CHD3 PPP6R1 PTOV1 ZNF865 STX4 CNTROB MICAL1 STRADA TSPOAP1 NPM2 CLCN7 PDE9A
CCDC74B TSC2 TAF6L HID1 PTMS SSBP4 LMTK1 KCNH8 HNRNPA2B1 TELO2 HEXD ZDHHC1 AC138969.4 CLEC5A ZNF768 CHRD PARP12 MAPK11 DVL3 PFDN6 NSMF EXD3 U2AF2 PILRB CENPT
ACTR1B MICALL2 AKAP17A P3H3 PHF1 PIGQ DDX41 CSNK1D LLGL2 AHSA2P WBP2 STARD10 ADHFE1 DDX23 SHFL PPARD ZNF775 KLHDC9 TYK2 AC255361.1 TBC1D3L DNAJB2 PLEKHA4 SPI1 CDK5RAP3
NFKB2 TMEM74B GIGYF1 MED25 PPP2R5B ZMYND15 USF2 MSL1 MLXIPL KRABD3 PLXNB2 MUS81 ITPK1 PAXX PPP6R2 IZUMO4 RP11-168A11.4 BAHCC1 ARHGEF1 DRC4 DGKQ VAMP4 SSH3 CTBP1 TAF15
ELMO3 PRRG2 IRF3 CDC42BPG XAB2 CASKIN2 RIBC1 ILF3 RBM11 LGI4 DCAF15 SH3BP5L RNF167 ACAD11 NPEPL1 GIT1 CAPNS1 PFKL GRK2 SRSF5 RNF31 PJVK RXRB ZNF219 SHC2
PPP1R16A TTC13 CDK11B MLLT6 SLC12A4 GRIK5 SIGIRR CTTN ASCC2 SAFB2 CAPZB VPS26B MIR1199 PLD2 NPIPB3 ATXN7L3 CASC3 MTMR11 PRSS50 SCAF1 PTPRA ANKRD24 TRIM8 GTF2F1 FAM193B
